# POU2AF1 (POU class 2 homeobox associating factor 1)

Organism: Homo sapiens
Source: ChEA3 tissue library, osteoblast
Content: genes co-expressed with the factor in samples of this tissue

Co-expressed genes (300):
SLC9A4, LAIR1, RP11-814E24.1, DUX4L19, IGHVII-30-43, XKR4, EIF4E1B, CACNG8, PALM3, CEACAM22P, NECTIN4-AS1, AL354828.2, RP11-566K19.12, C22orf46P, ZSWIM9, MEFV, SAG, PLEKHA4, MORN3, GSG1L, PYHIN1, FAM153A, CDHR4, RP11-483E23.2, PCDH11Y,
HLA-V, PABIR3, CFAP92, CCR4, GDF11, TCEANC2, TRAK2, ADIPOQ, RP11-153M7.3, RP11-2I17.1, NUDT16, ARL5C, MACC1, MROH7, HAMP, FBXW4, CABP4, AC073065.3, STUM, C1orf115, CTB-134H23.3, RP11-467J12.4, SLC5A5, MOGAT3, CFAP74,
YWHAQP5, C12orf60, DNAAF1, MYOZ3, SLC11A1, ACKR2, CYP4F8, VSIG1, RASGRP3, RP11-10O17.1, AC110926.4, EPB41L4A, BTNL9, KLHL6, USHBP1, DCX, TAF15, HP, MYT1L, CA11, TMEM105, HBG2, SCN2B, RBM22P2, SCIMP,
VWA5B1, NSRP1, ADGRV1, PRSS27, IKZF3, CYP4B1, ANP32B, KCNJ5, HNRNPA1P40, ASPHD1, FAM221A, ZC3H11D, SLC27A5, SH2D3A, ACBD7, AP005901.1, RASSF3, RP11-231P20.2, CD33, RP11-492D6.3, NPFFR1, CA5A, MUC4, RP4-701O16.5, LIN28A,
ORC4, CTC-539A10.7, ELAVL4, NET1, HERC2P8, SLC14A2, TNFRSF9, HTR3E, HERC2P5, SIGLEC10, HMCN2, CACNA1F, ALDH1L1, RIMS2, ZAN, H2BC26, RPS6KA5, APOBEC3A, HNRNPA1P54, SSTR2, SLC24A4, TMEM266, CASP16P, TMPRSS3, FAM74A4,
GNRHR2, MCF2L2, IFT54, CREB3L3, REDIC1, GFI1B, P2RX5-TAX1BP3, RP11-331G2.6, LCK, AL353898.1, CENPB, HINT3, CDC42BPG, NDUFV3, PRSS40A, IYD, MYO3B, RASAL1, CFAP54, MGC2752, CUX2, GAB2, CHRNA7, STAP2, CYSLTR1,
DOCK8, RNFT2, ZBTB8B, REXO1L1P, IGHVII-20-3, CIMIP5, AL691477.1, RP11-216M21.1, AC073657.1, SLC16A10, RAB11FIP4, SPACA6, BCL2L2, KIR3DX1, ITGAL, GLIPR1L2, INGX, NIBAN3, A2ML1, CTC-281F24.3, XKR9, KLB, HAP1, ZNF326, SSX2B,
CTB-159G17.3, NUGGC, RP11-804M7.1, ASB3, MTURN, RP11-308D16.2, SNX8, SLC36A2, ARHGAP11B, IL40, C15orf40, SV2B, FCAR, HIRIP3, TCF23, FCRL2, TMEM145, LRRC69, BNIP3P28, ZNF556, AC004824.1, AC004824.2, CACNA1D, PKP4, SYTL1,
MTND4P30, ARHGAP11A, PTPN7, GPR82, CRX, GRAMD4P3, AP4S1, GUSBP3, ESF1, TMEM182, WDPCP, SPATA21, KLK10, ZC3H12D, NANOG, SVOPL, AL049794.1, ZNF835, KIF1C, CTD-3088G3.8, HYAL4, RNF20, SLC4A5, CNDP1, ZNF354B,
KLC3, ELOCP33, KPNA5, AC007347.1, FUT1, OR1X1P, GNG4, TAF3, TSLIG3C, SVOP, UPB1, SLC34A1, CYP1A2, SLC4A1, GRIN2B, OPHN1, ABHD12B, RP11-153I24.5, SPP2, KIAA1328, FGD2, MTFMT, PTPRT, MYO15A, AC156455.2,
GXYLT1, TVP23A, SYP, CSF2RA, WDR43, ASTN2, ATCAY, C4orf36, MPIG6B, KSR2, FCN1, NOS1, ROCK1P1, SCN4A, L2HGDH, RHBG, DPY19L2P2, CDK11B, MAS1, ZNF891, RP5-1000K24.2, CD22, RP11-169L17.3, LOXHD1, GUCY2EP,
LILRA5, PDE1B, DNAH3, RIC3, LDHBP1, RP4-569D19.5, CH17-184J24.1, PGA3, SYNJ2BP, TTC6, SLFN12L, ZNF707, DRC8, AGBL1, PCSK5, ATP1A4, SPN, RASEF, IZUMO2, ZNF665, CLEC3A, ROPN1B, VAV1, CEACAM1, GABRA2
